# sodium:potassium-exchanging ATPase complex

Organism: Caenorhabditis elegans
Source: Gene Ontology annotations
Aspect: cellular component
Evidence codes: IBA biological aspect of ancestor; IEA electronic annotation

Sodium:potassium-exchanging ATPases are tetrameric proteins, consisting of two large alpha subunits and two smaller beta subunits. The alpha subunits bear the active site and penetrate the membrane, while the beta subunits carry oligosaccharide groups and face the cell exterior.

Genes annotated directly (3):
- nkb-1 (Sodium/potassium-transporting ATPase subunit beta-1): part of, IEA; IBA
- nkb-2 (Sodium/potassium-transporting ATPase subunit beta): part of, IEA; IBA
- nkb-3 (Sodium/potassium-transporting ATPase subunit beta;putative sodium/potassium-transporting ATPase subunit beta-3): part of, IEA; IBA

Identifier: GO:0005890
Synonyms: sodium/potassium-exchanging ATPase complex
Parent terms: is a cation-transporting ATPase complex; is a plasma membrane protein complex
